Phenotype: apterous-expressing neuron of the lateral cluster of the thorax Ap2
Species: Drosophila melanogaster
Database: FlyBase phenotype annotations (phenotypic class, or the anatomical structure affected)
Description: Apterous-expressing neuron of the lateral cluster that is the second neuron of the cluster to be generated, after the Ap1 neuron (Baumgardt et al., 2009). It is not peptidergic (Baumgardt et al., 2007).
Identifier: FBbt:00110870
Synonyms: Ap2 neuron; Tv2 neuron
Parent terms: is a apterous-expressing neuron of the lateral cluster of the thorax

Genes whose perturbation gives this phenotype (1):
- nab (nab): nab<R52> PMID:22241838
